Organism: Homo sapiens
Source: Probes & Drugs

Targets (6):
- TSHR (thyroid stimulating hormone receptor): biochemical pActivity 4.5
- CYP1A2 (cytochrome P450 family 1 subfamily A member 2): biochemical pActivity 5.1
- CYP2C9 (cytochrome P450 family 2 subfamily C member 9): biochemical pActivity 4.9
- CYP2C19 (cytochrome P450 family 2 subfamily C member 19): biochemical pActivity 5.25
- FTL (ferritin light chain): biochemical pActivity 4.75
- CYP3A4 (cytochrome P450 family 3 subfamily A member 4): biochemical pActivity 5.5

Compound: PD226284
